Organism: Mus musculus
Source: Gene Ontology annotations
Aspect: molecular function
Evidence codes: IEA electronic annotation; ISO sequence orthology

Genes annotated directly (1):
- Gmeb1 (glucocorticoid modulatory element binding protein 1): enables, IEA; ISO

GO term: Hsp27 protein binding
Binding to Hsp27 proteins, a lightweight heat shock protein.
Identifier: GO:0051008
Parent terms: is a heat shock protein binding
